pons (part 3 of 4)
Mus musculus, Alliance of Genome Resources curated wild-type expression

Identifier: EMAPA:17563
Parent terms: part of metencephalon basal plate
Child terms with annotated genes: pons mantle layer (714); pons marginal layer (32); pons ventricular layer (397); abducens nucleus (6); cochlear nucleus (64); facial nucleus (92); laterodorsal tegmental nucleus (5); locus coeruleus (47); nucleus of trapezoid body (16); parabrachial nucleus (15); peduncular pontine nucleus (6); pontine nucleus (82); superior olivary nucleus (28); trigeminal nucleus (84); ventral tegmental nucleus (3); median sulcus (1); nucleus incertus (5)
Aspect: anatomical structure
Further genes annotated only to more specific terms: 852

Genes expressed here, continued:
- Ncam2: (TS22, RNA in situ) PMID:14681479
- Tenm1: (TS22, RNA in situ) PMID:14681479
- Ncoa6: (TS22, RNA in situ) PMID:14681479
- Gli1: (TS20, RNA in situ) PMID:8150204
- Slc35f2: (TS23, RNA in situ) PMID:21267068; (TS22, RNA in situ) PMID:14681479
- Chkb: (TS22, RNA in situ) PMID:14681479
- Fzd2: (TS22, RNA in situ) PMID:17953485; (TS22, RNA in situ) PMID:14681479; 1 more
- Akr1a1: (TS22, RNA in situ) PMID:14681479
- Aldh7a1: (TS22, RNA in situ) PMID:14681479
- Chrnb2: (TS22, RNA in situ) PMID:14681479
- Olig2: (TS22, RNA in situ) PMID:10719889
- Iars2: (TS22, RNA in situ) PMID:14681479
- Tfap2a: (TS21, RNA in situ) PMID:7555706
- Prkaca (protein kinase, cAMP dependent, catalytic, alpha): (TS22, RNA in situ) PMID:14681479
- Acp2: (TS22, RNA in situ) PMID:14681479
- Chodl: (TS22, RNA in situ) PMID:14681479
- Mbp: (TS22, RNA in situ) PMID:9373029
- Arid1a: (TS22, RNA in situ) PMID:14681479
- Cox6c: (TS22, RNA in situ) PMID:14681479
- Pdxk: (TS22, RNA in situ) PMID:14681479
- Kdm1b: (TS22, RNA in situ) PMID:14681479
- Amer2 (APC membrane recruitment 2): (TS22, RNA in situ) PMID:20503382
- Fgf15: (TS22, RNA in situ) PMID:14681479; (TS22, RNA in situ) PMID:17953485
- Asb4: (TS22, RNA in situ) PMID:14681479
- Acsl3: (TS22, RNA in situ) PMID:14681479
- Jmjd6: (TS28, northern) PMID:14645847
- Ncs1: (TS28, western) PMID:9030700
- Igsf21: (TS28, knock-in reporter) PMID:28864826
- Mgll: (TS22, RNA in situ) PMID:14681479
- Calm3: (TS25, RNA in situ) PMID:25519244; (TS22, RNA in situ) PMID:25519244; 1 more
- Eva1c: (TS22, RNA in situ) PMID:14681479
- Foxa2: (TS23, RNA in situ) PMID:8187630; (TS22, RNA in situ) PMID:14681479
- Sod2 (superoxide dismutase 2, mitochondrial): (TS22, RNA in situ) PMID:14681479
- Cdkn1c: (TS22, RNA in situ) PMID:14681479
- Cdnf: (TS28, RT-PCR) PMID:17611540
- Mir431: (TS23, RNA in situ) PMID:16566924
- Etfa: (TS22, RNA in situ) PMID:14681479
- Hs6st3: (TS22, RNA in situ) PMID:15499561
- Cntn2: (TS23, immunohistochemistry) PMID:8089271; (TS21, immunohistochemistry) PMID:8089271; 4 more
- Pik3c2b (phosphatidylinositol-4-phosphate 3-kinase catalytic subunit type 2 beta): (TS22, RNA in situ) PMID:14681479
- Racgap1 (Rac GTPase-activating protein 1): (TS20, RNA in situ) PMID:11287179
- Ca11: (TS22, RNA in situ) PMID:14681479
- Lrrtm3: (TS26, RT-PCR) PMID:17098871; (TS28, RT-PCR) PMID:17098871; 1 more
- Echdc2 (enoyl Coenzyme A hydratase domain containing 2): (TS22, RNA in situ) PMID:14681479
- Ext2: (TS22, RNA in situ) PMID:14681479
- Mapkbp1: (TS22, RNA in situ) PMID:14681479
- Dhfr: (TS22, RNA in situ) PMID:14681479
- Tle2: (TS20, immunohistochemistry) PMID:9874198; (TS22, immunohistochemistry) PMID:9874198; 1 more
- Ndufa13: (TS22, RNA in situ) PMID:14681479
- Siae: (TS22, RNA in situ) PMID:14681479
- Rfx7: (TS22, RNA in situ) PMID:14681479
- Apbb1: (TS22, RNA in situ) PMID:14681479
- Ppp1r1c: (TS21, RNA in situ) PMID:16139508
- Chrm3: (TS22, RNA in situ) PMID:14681479
- Pigs: (TS22, RNA in situ) PMID:14681479
- Jun: (TS22, RNA in situ) PMID:14681479
- Smpd2: (TS22, RNA in situ) PMID:14681479
- Fabp3: (TS22, RNA in situ) PMID:14681479
- Gaa: (TS22, RNA in situ) PMID:14681479
- Ocln: (TS22, RNA in situ) PMID:14681479
- Per1: (TS28, western) PMID:41501308
- Oprk1: (TS26, RNA in situ) PMID:9502813; (TS25, RNA in situ) PMID:9502813; 1 more
- Slc6a1: (TS22, RNA in situ) PMID:14681479; (TS22, RNA in situ) PMID:17953485; 1 more
- Drd2: (TS22, RNA in situ) PMID:14681479
- Chd8: (TS28, RT-PCR) PMID:27602517; (TS28, western) PMID:27602517
- Zfp24 (zinc finger protein 24): (TS20, RNA in situ) PMID:18096443; (TS21, RNA in situ) PMID:18096443
- Pik3ca: (TS22, RNA in situ) PMID:14681479
- Nrg1: (TS23, RNA in situ) PMID:9342050; (TS26, RNA in situ) PMID:9342050; 1 more
- Casp3: (TS28, immunohistochemistry) PMID:27138983; (TS21, immunohistochemistry) PMID:27176894
- Stmn4: (TS22, RNA in situ) PMID:14681479
- Entpd3: (TS22, RNA in situ) PMID:14681479
- Fxn: (TS20, RNA in situ) PMID:9331900
- Nr0b1: (TS22, RNA in situ) PMID:14681479
- Rora: (TS22, RNA in situ) PMID:14681479; (TS22, RNA in situ) PMID:17953485
- Pdha2: (TS22, RNA in situ) PMID:14681479
- Pdgfra (platelet derived growth factor receptor, alpha polypeptide): (TS21, RNA in situ) PMID:1322269; (TS22, RNA in situ) PMID:14681479
- Foxd3 (forkhead box D3): (TS22, RNA in situ) PMID:14681479
- Gpx3: (TS22, RNA in situ) PMID:14681479
- Spr: (TS22, RNA in situ) PMID:14681479
- Cbfa2t2: (TS22, RNA in situ) PMID:14681479
- Tecr: (TS22, RNA in situ) PMID:14681479
- Ccnd2: (TS22, RNA in situ) PMID:14681479
- Nipbl: (TS22, RNA in situ) PMID:14681479
- Sox1: (TS22, RNA in situ) PMID:14681479
- Slc39a3: (TS23, RNA in situ) PMID:21267068; (TS22, RNA in situ) PMID:14681479
- Fzd7: (TS22, RNA in situ) PMID:14681479
- Atp6v1b1: (TS23, RNA in situ) PMID:21267068
- Nkx1-2: (TS22, RNA in situ) PMID:10681422
- Tmod3: (TS22, RNA in situ) PMID:14681479
- Zbtb16: (TS22, RNA in situ) PMID:14681479
- Hepacam: (TS22, RNA in situ) PMID:17953485; (TS22, RNA in situ) PMID:14681479
- Pafah1b1: (TS22, RNA in situ) PMID:14681479
- Ano6: (TS20, RNA in situ) PMID:19059364
- Nsdhl: (TS22, RNA in situ) PMID:14681479
- Gpt2: (TS22, RNA in situ) PMID:14681479
- Itga3: (TS22, RNA in situ) PMID:14681479
- Atp1b2: (TS28, western) PMID:28373281; (TS22, RNA in situ) PMID:14681479
- Ghitm: (TS22, RNA in situ) PMID:14681479
- Slc14a1: (TS22, RNA in situ) PMID:14681479; (TS23, RNA in situ) PMID:21267068
- Taldo1: (TS22, RNA in situ) PMID:14681479
- Calb1: (TS22, RNA in situ) PMID:17953485; (TS22, RNA in situ) PMID:14681479
- Fads2: (TS22, RNA in situ) PMID:14681479
- Pipox: (TS22, RNA in situ) PMID:14681479
- Galnt3: (TS22, RNA in situ) PMID:14681479
- Fgfr3: (TS22, RNA in situ) PMID:16123981; (TS22, RNA in situ) PMID:14681479
- Ube4b: (TS22, RNA in situ) PMID:14681479
- Smpd1: (TS22, RNA in situ) PMID:14681479
- Atp2b3 (ATPase, Ca++ transporting, plasma membrane 3): (TS22, RNA in situ) PMID:14681479
- Gbx2 (gastrulation brain homeobox 2): (TS22, RNA in situ) PMID:14681479; (TS21, RNA in situ) PMID:10354469
- P4ha3: (TS22, RNA in situ) PMID:14681479
- Papss1: (TS22, RNA in situ) PMID:14681479
- Cln3: (TS26, immunohistochemistry) PMID:25303899
- Mef2c: (TS22, RNA in situ) PMID:14681479
- Dlx1: (TS22, RNA in situ) PMID:14681479
- Srm: (TS22, RNA in situ) PMID:14681479
- Foxb2: (TS27, RNA in situ) PMID:8861101; (TS22, RNA in situ) PMID:14681479
- Pdk1: (TS22, RNA in situ) PMID:14681479
- Inppl1: (TS22, RNA in situ) PMID:14681479
- Nuf2 (NUF2, NDC80 kinetochore complex component): (TS22, RNA in situ) PMID:14681479
- Dkk3: (TS22, RNA in situ) PMID:14681479
- Dchs2: (TS20, RNA in situ) PMID:16059920
- Plcl2: (TS22, RNA in situ) PMID:14681479
- Tmem131l: (TS22, RNA in situ) PMID:14681479; (TS22, RNA in situ) PMID:17953485
- Qdpr: (TS22, RNA in situ) PMID:14681479
- Cdh2: (TS20, immunohistochemistry) PMID:9240562; (TS22, RNA in situ) PMID:14681479
- Pnpla6: (TS28, RNA in situ) PMID:10640712
- Mir9-2hg: (TS22, RNA in situ) PMID:14681479
- Acad8: (TS22, RNA in situ) PMID:14681479
- Slc22a8: (TS22, RNA in situ) PMID:14681479
- Dkk1: (TS22, RNA in situ) PMID:14681479
- Ppp2r1a: (TS22, RNA in situ) PMID:14681479
- Agpat3: (TS22, RNA in situ) PMID:14681479
- Neurod6: (TS22, RNA in situ) PMID:14681479; (TS22, RNA in situ) PMID:17953485
- Bace2: (TS28, RNA in situ) PMID:11032903; (TS22, RNA in situ) PMID:14681479
- Peg3 (paternally expressed 3): (TS28, northern) PMID:9060410
- Rimkla: (TS28, RNA in situ) PMID:21454531
- Grm8: (TS24, RNA in situ) PMID:7722646
- Cadps2: (TS24, immunohistochemistry) PMID:16506193
- Cd38: (TS22, RNA in situ) PMID:14681479
- Phactr3: (TS28, northern) PMID:16974080
- Satb1: (TS28, RNA in situ) PMID:22623674; (TS22, RNA in situ) PMID:22623674; 1 more
- Abcc9: (TS22, RNA in situ) PMID:14681479
- Brwd1: (TS22, RNA in situ) PMID:14681479
- Cars1: (TS22, RNA in situ) PMID:14681479
- Mcm5: (TS22, RNA in situ) PMID:14681479
- Lmo1: (TS22, RNA in situ) PMID:14681479
- Elk3 (ETS transcription factor ELK3): (TS22, RNA in situ) PMID:14681479
- Acsl5: (TS22, RNA in situ) PMID:14681479
- Msmo1 (methylsterol monoxygenase 1): (TS22, RNA in situ) PMID:14681479
- Phf2: (TS22, RNA in situ) PMID:14681479
- Zfhx2 (zinc finger homeobox 2): (TS24, knock-in reporter) PMID:16257534; (TS21, RNA in situ) PMID:16257534
- Pde6d: (TS22, RNA in situ) PMID:14681479
- Acvr1b: (TS20, RNA in situ) PMID:7577669
- Bcan: (TS22, RNA in situ) PMID:14681479; (TS22, RNA in situ) PMID:17953485
- Got2: (TS22, RNA in situ) PMID:14681479
- Dcx: (TS21, immunohistochemistry) PMID:18651664; (TS21, immunohistochemistry) PMID:18231966
- Nr2f2 (nuclear receptor subfamily 2, group F, member 2): (TS22, RNA in situ) PMID:14681479
- Lap3: (TS22, RNA in situ) PMID:14681479
- Inpp5a: (TS22, RNA in situ) PMID:14681479
- Sertad4b: (TS22, RNA in situ) PMID:14681479
- Prpf40a: (TS22, RNA in situ) PMID:14681479
- Dhrs3 (dehydrogenase/reductase 3): (TS22, RNA in situ) PMID:14681479
- Gart: (TS22, RNA in situ) PMID:14681479
- Elk1: (TS22, RNA in situ) PMID:14681479
- Hsd17b4: (TS22, RNA in situ) PMID:14681479
- Llgl1: (TS22, RNA in situ) PMID:14681479
- Patz1: (TS22, RNA in situ) PMID:14681479
- Slc25a3: (TS22, RNA in situ) PMID:14681479
- Gli2: (TS20, RNA in situ) PMID:8150204
- Vdac2: (TS22, RNA in situ) PMID:14681479
- Tle1: (TS22, RNA in situ) PMID:14681479
- Lig1: (TS22, RNA in situ) PMID:14681479
- B3galt2 (UDP-Gal:betaGlcNAc beta 1,3-galactosyltransferase, polypeptide 2): (TS28, knock-in reporter)
- Hars1 (histidyl-tRNA synthetase 1): (TS22, RNA in situ) PMID:14681479
- Ddah2: (TS22, RNA in situ) PMID:14681479
- Nfib: (TS22, RNA in situ) PMID:14681479; (TS24, RNA in situ) PMID:9056636
- Pkia: (TS22, RNA in situ) PMID:14681479
- Kmt5c: (TS22, RNA in situ) PMID:14681479
- Rxfp3: (TS26, RNA in situ) PMID:15351514; (TS24, RNA in situ) PMID:15351514
- Anp32a: (TS22, RNA in situ) PMID:14681479
- Oat (ornithine aminotransferase): (TS22, RNA in situ) PMID:14681479
- Pycr2: (TS22, RNA in situ) PMID:14681479
- Tmpo: (TS22, RNA in situ) PMID:14681479
- Cnih3: (TS22, RNA in situ) PMID:14681479
- Ephb6: (TS22, RNA in situ) PMID:14681479
- Plcb3: (TS22, RNA in situ) PMID:14681479
- Map2k2: (TS22, RNA in situ) PMID:14681479
- Fyn: (TS22, RNA in situ) PMID:14681479
- Syt4: (TS22, RNA in situ) PMID:14681479
- Acadm: (TS22, RNA in situ) PMID:14681479
- Dpysl3 (dihydropyrimidinase-like 3): (TS22, RNA in situ) PMID:14681479
- Mid1ip1: (TS22, RNA in situ) PMID:15070402
- Fgf14: (TS22, RNA in situ) PMID:14681479; (TS22, RNA in situ) PMID:17953485; 2 more
- Gpr155: (TS28, RNA in situ) PMID:20537985
- Mcts2: (TS20, RNA in situ) PMID:24063864; (TS23, RNA in situ) PMID:24063864
- Wt1: (TS22, RNA in situ) PMID:14681479
- Etv6 (ets variant 6): (TS22, RNA in situ) PMID:14681479
- Smc2 (structural maintenance of chromosomes 2): (TS22, RNA in situ) PMID:14681479
- Tst: (TS22, RNA in situ) PMID:14681479
- Slc4a3: (TS22, RNA in situ) PMID:14681479; (TS23, RNA in situ) PMID:21267068
- Wnt7b: (TS22, RNA in situ) PMID:14681479; (TS22, RNA in situ) PMID:17953485
- Kyat1: (TS22, RNA in situ) PMID:14681479
- Cntn3: (TS22, RNA in situ) PMID:14681479
- Galk2: (TS22, RNA in situ) PMID:14681479
- Slc25a1: (TS23, RNA in situ) PMID:21267068
- Sod1: (TS22, RNA in situ) PMID:14681479
- P3h4: (TS22, RNA in situ) PMID:14681479
- Trp53inp1: (TS22, RNA in situ) PMID:14681479
- Prmt2: (TS22, RNA in situ) PMID:14681479
- Nos1: (TS23, immunohistochemistry) PMID:22262671; (TS22, RNA in situ) PMID:14681479; 3 more
- Dmrta2: (TS22, RNA in situ) PMID:14681479
- Cdk14: (TS22, RNA in situ) PMID:14681479
- Ap2m1: (TS22, RNA in situ) PMID:14681479
- Pmel: (TS22, RNA in situ) PMID:14681479
- Dbt: (TS22, RNA in situ) PMID:14681479
- Pik3r3: (TS22, RNA in situ) PMID:14681479
- Kit: (TS22, RNA in situ) PMID:14681479
- Adcy8: (TS22, RNA in situ) PMID:17953485; (TS22, RNA in situ) PMID:14681479; 2 more
- Abcd2 (ATP-binding cassette, sub-family D member 2): (TS22, RNA in situ) PMID:14681479
- Tecpr1 (tectonin beta-propeller repeat containing 1): (TS22, RNA in situ) PMID:17953485
- Ca2: (TS22, RNA in situ) PMID:14681479
- Dpysl4: (TS22, RNA in situ) PMID:14681479
- Runx2: (TS28, RT-PCR) PMID:19121369
- Atp2b1: (TS22, RNA in situ) PMID:14681479
- Foxj2: (TS22, RNA in situ) PMID:14681479
- Ndufa6: (TS22, RNA in situ) PMID:14681479
- Pgam1: (TS22, RNA in situ) PMID:14681479; (TS22, RNA in situ) PMID:17626619
- Ube2g2: (TS22, RNA in situ) PMID:14681479
- Me2: (TS22, RNA in situ) PMID:14681479
- Trim9: (TS23, RNA in situ) PMID:11960705; (TS22, RNA in situ) PMID:11960705; 2 more
- Crh: (TS24, RNA in situ) PMID:32094113
- Cxcl12: (TS22, RNA in situ) PMID:14681479
- Dgat2: (TS22, RNA in situ) PMID:14681479
- Epha8: (TS22, RNA in situ) PMID:14681479; (TS23, RNA in situ) PMID:21267068
- Mau2: (TS22, RNA in situ) PMID:14681479
- Ndn: (TS22, RNA in situ) PMID:14681479; (TS20, immunohistochemistry) PMID:24039599; 7 more
- Hagh: (TS22, RNA in situ) PMID:14681479
- Glul: (TS22, RNA in situ) PMID:14681479
- Ldhb: (TS22, RNA in situ) PMID:14681479
- Pde4d: (TS22, RNA in situ) PMID:14681479
- Pnlip: (TS23, RNA in situ) PMID:21267068
- Ddah1: (TS22, RNA in situ) PMID:14681479
- Vim: (TS22, immunohistochemistry) PMID:9671659; (TS22, RNA in situ) PMID:14681479
- Polr2b: (TS22, RNA in situ) PMID:14681479
- Nrsn2: (TS28, western) PMID:16527258
- Arnt2: (TS23, RNA in situ) PMID:12502753; (TS21, RNA in situ) PMID:12502753; 2 more
- Igsf5: (TS22, RNA in situ) PMID:14681479
- Slc10a4 (solute carrier family 10 (sodium/bile acid cotransporter family), member 4): (TS23, RNA in situ) PMID:21267068
- Calm2: (TS25, RNA in situ) PMID:25519244; (TS22, RNA in situ) PMID:25519244; 1 more
- Dusp10: (TS22, RNA in situ) PMID:14681479
- Gstp2 (glutathione S-transferase, pi 2): (TS22, RNA in situ) PMID:14681479
- Fuca1: (TS22, RNA in situ) PMID:14681479
- Efnb3: (TS22, RNA in situ) PMID:14681479; (TS22, RNA in situ) PMID:17953485
- Syt2: (TS22, RNA in situ) PMID:14681479
- Shc4: (TS24, RNA in situ) PMID:22948967
- Ndufs2: (TS22, RNA in situ) PMID:14681479
- Slc1a2: (TS26, RNA in situ) PMID:8601800; (TS23, RNA in situ) PMID:21267068; 2 more
- Glud1: (TS22, RNA in situ) PMID:14681479
- Gata1: (TS22, RNA in situ) PMID:14681479
- Nadsyn1: (TS22, RNA in situ) PMID:14681479
- Pak1 (p21 (RAC1) activated kinase 1): (TS22, RNA in situ) PMID:14681479
- Tcf7l2: (TS24, RNA in situ) PMID:9488439; (TS22, RNA in situ) PMID:17953485; 1 more
- Mapk6: (TS22, RNA in situ) PMID:14681479
- Prc1: (TS22, RNA in situ) PMID:14681479
- Uck2: (TS22, RNA in situ) PMID:14681479
- Syt5: (TS22, RNA in situ) PMID:14681479
- Spag5: (TS22, RNA in situ) PMID:14681479
- Polr2d: (TS22, RNA in situ) PMID:14681479
- Psmc3: (TS22, RNA in situ) PMID:14681479
- Zfp503: (TS22, RNA in situ) PMID:14681479; (TS22, RNA in situ) PMID:21945624; 1 more
- Gcat: (TS22, RNA in situ) PMID:14681479
- Prkar1b: (TS22, RNA in situ) PMID:14681479
- Rbfox3: (TS28, immunohistochemistry) PMID:22178608
- Lmo4: (TS25, RNA in situ) PMID:10512198; (TS22, RNA in situ) PMID:10512198
- Cds1: (TS22, RNA in situ) PMID:14681479
- Sv2c: (TS22, RNA in situ) PMID:14681479
- Gns (glucosamine (N-acetyl)-6-sulfatase): (TS22, RNA in situ) PMID:14681479
- Snca: (TS20, immunohistochemistry) PMID:19885730; (TS26, immunohistochemistry) PMID:19885730; 3 more
- Slc8a3: (TS23, RNA in situ) PMID:21267068
- Adcy9: (TS28, RNA in situ) PMID:16615126; (TS22, RNA in situ) PMID:14681479
- Dcn: (TS22, RNA in situ) PMID:14681479
- Mgat4b (mannoside acetylglucosaminyltransferase 4, isoenzyme B): (TS22, RNA in situ) PMID:14681479
- Nrp2: (TS28, RNA in situ) PMID:20006658; (TS26, RNA in situ) PMID:20006658; 2 more
- Aimp1: (TS22, RNA in situ) PMID:10878614
- Tfap2b: (TS21, RNA in situ) PMID:7555706
- Ptprg: (TS25, knock-in reporter) PMID:16782895; (TS22, knock-in reporter) PMID:16782895
- Atp6v1a: (TS22, RNA in situ) PMID:14681479
- S100a10: (TS22, RNA in situ) PMID:14681479
- Pfkp: (TS22, RNA in situ) PMID:14681479; (TS22, RNA in situ) PMID:17626619
- Aff4: (TS22, RNA in situ) PMID:14681479
- Slc22a13: (TS22, RNA in situ) PMID:14681479; (TS23, RNA in situ) PMID:21267068
- Cpe: (TS22, RNA in situ) PMID:14681479
- B3gat1: (TS22, RNA in situ) PMID:14681479
- Septin7: (TS22, RNA in situ) PMID:14681479
- Ncf1 (neutrophil cytosolic factor 1): (TS22, RNA in situ) PMID:14681479
- Bmpr1b: (TS20, RNA in situ) PMID:7750489
- Dlg1: (TS22, knock-in reporter) PMID:11238884
- Cdh5: (TS22, RNA in situ) PMID:14681479
- Nek7: (TS22, RNA in situ) PMID:14681479
- Fgfr4: (TS22, RNA in situ) PMID:14681479
- Pou4f2: (TS28, RNase protection) PMID:7904822
- Slc67a1: (TS22, RNA in situ) PMID:14681479
- Capn5: (TS22, knock-in reporter) PMID:14749380
- Ogdh: (TS28, RNA in situ) PMID:16901643; (TS22, RNA in situ) PMID:14681479; 1 more
- Disc1: (TS22, immunohistochemistry) PMID:15381924
- Cdca7: (TS22, RNA in situ) PMID:14681479
- Sfrp2 (secreted frizzled-related protein 2): (TS22, RNA in situ) PMID:14681479
- Ext1: (TS22, RNA in situ) PMID:14681479
- Mdh1: (TS22, RNA in situ) PMID:14681479
- Pttg1ip: (TS22, RNA in situ) PMID:14681479
- Slc43a2: (TS23, RNA in situ) PMID:21267068
- Pde9a (phosphodiesterase 9A): (TS22, RNA in situ) PMID:14681479
- Tubb4a: (TS22, RNA in situ) PMID:14681479
- Dlg4 (discs large MAGUK scaffold protein 4): (TS28, western) PMID:34799629
- Prkn: (TS22, RNA in situ) PMID:14681479; (TS22, RNA in situ) PMID:17953485; 1 more
- Agpat2: (TS22, RNA in situ) PMID:14681479
- Wwox: (TS28, immunohistochemistry) PMID:15026124; (TS26, immunohistochemistry) PMID:15026124; 4 more
- Abracl: (TS22, RNA in situ) PMID:14681479
- Galnt16: (TS22, RNA in situ) PMID:14681479
- Fgf9: (TS22, RNA in situ) PMID:14681479
- Wnt9b: (TS22, RNA in situ) PMID:14681479
- Syne1: (TS22, RNA in situ) PMID:14681479
- Atoh7: (TS22, RNA in situ) PMID:14681479
- Gucy1b1: (TS22, RNA in situ) PMID:14681479
- Padi2: (TS28, western) PMID:19830834
- Kcnj6: (TS22, RNA in situ) PMID:17953485; (TS22, RNA in situ) PMID:14681479
- Man2b1: (TS22, RNA in situ) PMID:14681479
- Fuca2: (TS22, RNA in situ) PMID:14681479
- Prdx1: (TS22, RNA in situ) PMID:14681479
- Pigc: (TS22, RNA in situ) PMID:14681479
- Tcf4: (TS22, RNA in situ) PMID:14681479
- Krit1: (TS28, RNA in situ) PMID:16455310
- Fstl1: (TS24, RNA in situ) PMID:19595790
- Plce1: (TS22, RNA in situ) PMID:14681479
- Slc39a1: (TS22, RNA in situ) PMID:14681479
- Slc6a5: (TS23, RNA in situ) PMID:21267068
- Cemip2: (TS22, RNA in situ) PMID:17953485; (TS22, RNA in situ) PMID:14681479
- Eef1b2: (TS28, RT-PCR) PMID:24589776
- Hs3st2: (TS22, RNA in situ) PMID:14681479
- Akap8: (TS22, RNA in situ) PMID:14681479
- Nrp1: (TS24, immunohistochemistry) PMID:8748368; (TS24, RNA in situ) PMID:8748368; 1 more
- Dmrtb1: (TS28, RNA in situ) PMID:41630050; (TS20, RNA in situ) PMID:41630050
- Npnt (nephronectin): (TS24, RNA in situ) PMID:11546798
- Gabrb2: (TS22, RNA in situ) PMID:14681479; (TS22, RNA in situ) PMID:17953485
- Pou3f3: (TS22, RNA in situ) PMID:14681479
- Cry2: (TS22, RNA in situ) PMID:14681479
- Xpo1: (TS22, RNA in situ) PMID:14681479
- Nr4a2: (TS20, immunohistochemistry) PMID:18282814; (TS28, RT-PCR) PMID:18784308; 1 more
- Pck2: (TS22, RNA in situ) PMID:14681479
- Glrb: (TS22, RNA in situ) PMID:14681479
- Sox9: (TS22, RNA in situ) PMID:14681479
- Prdx6: (TS22, RNA in situ) PMID:14681479
- Taf1d: (TS22, RNA in situ) PMID:14681479
- Txnip: (TS22, RNA in situ) PMID:14681479
- Adam23: (TS28, RT-PCR) PMID:24589776
- Sik1: (TS22, RNA in situ) PMID:14681479
- Pla2g12a: (TS22, RNA in situ) PMID:14681479
- Itsn1: (TS22, RNA in situ) PMID:14681479
- Hes6: (TS22, RNA in situ) PMID:14681479
- Foxi1: (TS22, RNA in situ) PMID:14681479
- Smad1: (TS22, RNA in situ) PMID:14681479
- Fzd8: (TS22, RNA in situ) PMID:17953485; (TS22, RNA in situ) PMID:14681479
- Mars1: (TS22, RNA in situ) PMID:14681479
- Galnt9: (TS22, RNA in situ) PMID:14681479
- Plod2: (TS22, RNA in situ) PMID:14681479
- Qtrt1: (TS22, RNA in situ) PMID:14681479
- Has2: (TS22, RNA in situ) PMID:14681479
- Pde10a: (TS23, RNA in situ) PMID:21267068
- Pds5b: (TS22, RNA in situ) PMID:14681479
- Zic1: (TS24, RNA in situ) PMID:11756505
- Gria1: (TS22, RNA in situ) PMID:17953485; (TS22, RNA in situ) PMID:14681479
- Pgrmc1: (TS22, RNA in situ) PMID:14681479
- Pnrc1: (TS22, RNA in situ) PMID:14681479
- Chrm4: (TS22, RNA in situ) PMID:14681479
- Fdft1: (TS22, RNA in situ) PMID:14681479
- Cck: (TS22, RNA in situ) PMID:17953485; (TS22, RNA in situ) PMID:14681479
- Prkca: (TS22, RNA in situ) PMID:14681479
- Kcnj15: (TS22, RNA in situ) PMID:14681479
- Gstm4: (TS22, RNA in situ) PMID:14681479
- Atp7b: (TS22, RNA in situ) PMID:14681479
- Ror1: (TS22, RNA in situ) PMID:14681479
- Dld: (TS22, RNA in situ) PMID:17626619; (TS22, RNA in situ) PMID:14681479
- Fgf1: (TS22, RNA in situ) PMID:14681479; (TS22, RNA in situ) PMID:16123981
- Qars1: (TS22, RNA in situ) PMID:14681479
- Gck (glucokinase): (TS22, RNA in situ) PMID:14681479; (TS22, RNA in situ) PMID:17626619
- Ak4: (TS22, RNA in situ) PMID:14681479
- Cdr1os: (TS28, RT-PCR) PMID:29887379
- Aldh6a1: (TS22, RNA in situ) PMID:14681479
- Slc35f1: (TS23, RNA in situ) PMID:21267068
- Slc4a10: (TS23, RNA in situ) PMID:21267068; (TS22, RNA in situ) PMID:14681479
- Dusp16: (TS22, RNA in situ) PMID:14681479
- Pde1c: (TS22, RNA in situ) PMID:14681479; (TS22, RNA in situ) PMID:17953485
- Oprd1: (TS21, RNA in situ) PMID:9502813; (TS23, RNA in situ) PMID:9502813
- Sh3bgr: (TS22, RNA in situ) PMID:14681479
- Gys1: (TS22, RNA in situ) PMID:14681479
- Lmx1a: (TS22, RNA in situ) PMID:14681479
- Pdcd10: (TS28, RNA in situ) PMID:16455310
- Grn: (TS28, immunohistochemistry) PMID:20737593; (TS28, knock-in reporter) PMID:20737593
- Ifit1: (TS22, RNA in situ) PMID:14681479
- Ahcyl2: (TS22, RNA in situ) PMID:14681479
- Crls1: (TS22, RNA in situ) PMID:14681479
- B3galnt1: (TS22, RNA in situ) PMID:14681479
- Acot3: (TS22, RNA in situ) PMID:14681479
- Nbea: (TS28, RT-PCR) PMID:15071111
- Msx1: (TS20, RNA in situ) PMID:8887328
- Spast: (TS22, RNA in situ) PMID:14681479
- Sst (somatostatin): (TS23, immunohistochemistry) PMID:10803593; (TS22, RNA in situ) PMID:14681479; 2 more
- Gbp2: (TS22, RNA in situ) PMID:14681479
- Wnt10b: (TS22, RNA in situ) PMID:14681479
- Sema4c (sema domain, immunoglobulin domain (Ig), transmembrane domain (TM) and short cytoplasmic domain, (semaphorin) 4C): (TS24, RNA in situ) PMID:7656991
- Cbx1: (TS22, RNA in situ) PMID:14681479
- Elfn1: (TS28, western) PMID:25047565
- Cbfb: (TS22, RNA in situ) PMID:14681479; (TS28, RT-PCR) PMID:19121369
- Tnni3: (TS22, RNA in situ) PMID:14681479
- Ctnna2: (TS22, RNA in situ) PMID:14681479
- Syt11: (TS22, RNA in situ) PMID:14681479
- Nnt: (TS22, RNA in situ) PMID:14681479
- Klf13: (TS22, RNA in situ) PMID:14681479
- Slc36a1: (TS23, RNA in situ) PMID:21267068
- Ube2k: (TS22, RNA in situ) PMID:14681479
- Neto2: (TS28, RNA in situ) PMID:15464227; (TS23, RNA in situ) PMID:15464227; 1 more
- Optn: (TS22, RNA in situ) PMID:14681479; (TS22, RNA in situ) PMID:17953485
- Pofut2: (TS22, RNA in situ) PMID:14681479
- Wnt9a: (TS22, RNA in situ) PMID:14681479
- Gas5: (TS22, RNA in situ) PMID:14681479
- Rpn1: (TS22, RNA in situ) PMID:14681479
- Rfx2 (regulatory factor X, 2 (influences HLA class II expression)): (TS22, RNA in situ) PMID:14681479
- Sdha: (TS22, RNA in situ) PMID:14681479; (TS22, RNA in situ) PMID:17626619
- Pde5a: (TS22, RNA in situ) PMID:14681479
- Dll1: (TS23, RNA in situ) PMID:10473134; (TS22, RNA in situ) PMID:14681479
- L1cam: (TS22, RNA in situ) PMID:14681479
- En2: (TS28, RNA in situ) PMID:2907320; (TS28, RNA in situ) PMID:2454212; 10 more
